syndrome
Danio rerio, Alliance of Genome Resources disease annotations

A disease characterized by a group of signs and symptoms that occur together and characterize a particular abnormality.

Identifier: DOID:225
Synonyms: symptom cluster; symptom clusters; syndromes
Parent terms: is a disease
Child terms with annotated genes: restless legs syndrome (13); Stevens-Johnson syndrome (19); xeroderma pigmentosum (12); Asperger syndrome (2); mulibrey nanism (1); Frasier syndrome (2); Usher syndrome (20); Gitelman syndrome (5); Brugada syndrome (14); Sertoli cell-only syndrome (6); yellow nail syndrome (2); Donohue syndrome (2); Carney complex (7); Alstrom syndrome (1); Netherton syndrome (1); Weill-Marchesani syndrome (5); Barth syndrome (4); Liddle syndrome (5); Gamstorp-Wohlfart syndrome (2); visceral heterotaxy (47); Walker-Warburg syndrome (15); orofacial cleft (85); Seckel syndrome (15); Senior-Loken syndrome (8); asphyxiating thoracic dystrophy (21); triple-A syndrome (1); Aicardi-Goutieres syndrome (8); Allan-Herndon-Dudley syndrome (1); oculocutaneous albinism (44); Rh deficiency syndrome (1); arterial tortuosity syndrome (4); Arts syndrome (5); Baller-Gerold syndrome (1); Bart-Pumphrey syndrome (1); Beare-Stevenson cutis gyrata syndrome (1); fetal alcohol syndrome (5); Birk-Barel syndrome (1); Bjornstad syndrome (1); Borjeson-Forssman-Lehmann syndrome (1); Bowen-Conradi syndrome (1); brachydactyly-syndactyly syndrome (1); branchiooculofacial syndrome (1); Brown-Vialetto-Van Laere syndrome (4); electroclinical syndrome (292); infancy electroclinical syndrome (22); ornithine translocase deficiency (2); deafness-dystonia-optic neuronopathy syndrome (3); ARC syndrome (2); Armfield syndrome (1); hydrolethalus syndrome (2); Ogden syndrome (1); proximal symphalangism (3); persistent Mullerian duct syndrome (1); short QT syndrome (8); multiple synostoses syndrome (6); cerebral creatine deficiency syndrome (3); Kahrizi syndrome (1); temtamy preaxial brachydactyly syndrome (1); urofacial syndrome (2); CHARGE syndrome (7)
Further genes annotated only to more specific terms: 3856
Evidence codes: IEA electronic annotation

Associated genes (16):
- rps23 (ribosomal protein S23): implicated via orthology, IEA based on RpS23 (Dme)
- zdhhc20b (zDHHC palmitoyltransferase 20b): implicated via orthology, IEA based on CG1407 (Dme)
- zdhhc15a (zDHHC palmitoyltransferase 15a): implicated via orthology, IEA based on CG1407 (Dme)
- nsd3 (nuclear receptor binding SET domain protein 3): implicated via orthology, IEA based on NSD (Dme)
- nsd1b (nuclear receptor binding SET domain protein 1b): implicated via orthology, IEA based on NSD (Dme)
- zdhhc15b (zDHHC palmitoyltransferase 15b): implicated via orthology, IEA based on CG1407 (Dme)
- apoob (apolipoprotein O, b): implicated via orthology, IEA based on Mic26-27 (Dme)
- slc10a7 (solute carrier family 10 member 7): implicated via orthology, IEA based on Slc10a7 (Mmu)
- scaf8 (SR-related CTD-associated factor 8): implicated via orthology, IEA based on Isha (Dme)
- zdhhc2 (zDHHC palmitoyltransferase 2): implicated via orthology, IEA based on CG1407 (Dme)
- apool (apolipoprotein O like): implicated via orthology, IEA based on Mic26-27 (Dme)
- cdc42l (cell division cycle 42, like): implicated via orthology, IEA based on Cdc42 (Dme)
- cdc42 (cell division cycle 42): implicated via orthology, IEA based on Cdc42 (Dme)
- apooa (apolipoprotein O, a): implicated via orthology, IEA based on Mic26-27 (Dme)
- zdhhc20a (zDHHC palmitoyltransferase 20a): implicated via orthology, IEA based on CG1407 (Dme)
- srebf2 (sterol regulatory element binding transcription factor 2): implicated via orthology, IEA based on SREBF2 (Hsa)
